Disease: Infantile dystonia-parkinsonism
Species: Homo sapiens
Database: Orphanet rare diseases and associated genes
Description: Infantile dystonia-parkinsonism (IPD) is an extremely rare inherited neurological syndrome that presents in early infancy with hypokinetic parkinsonism and dystonia and that can be fatal.
Identifier: ORPHA:238455
Parent terms: is a Rare parkinsonian syndrome due to genetic neurodegenerative disease; is a Persistent combined dystonia; is a Rare syndromic intellectual disability without multiple congenital anomalies/dysmorphic syndrome; is a Rare parkinsonian syndrome due to neurodegenerative disease

Associated genes (2):
- SLC6A3 (solute carrier family 6 member 3): disease-causing germline mutation(s)
- WARS2 (tryptophanyl tRNA synthetase 2, mitochondrial): disease-causing germline mutation(s), PMID:31970218 PMID:34890876
